microRNA set: SNARE complex (GO:0031201)
Species: Mus musculus
Database: miEAA, GO Annotations indirect mature

microRNAs (86):
- mmu-let-7b-5p
- mmu-miR-10a-5p
- mmu-miR-10b-5p
- mmu-miR-1192
- mmu-miR-1193-3p
- mmu-miR-1195
- mmu-miR-124-3p
- mmu-miR-129-5p
- mmu-miR-136-5p
- mmu-miR-139-5p
- mmu-miR-149-5p
- mmu-miR-17-5p
- mmu-miR-181a-5p
- mmu-miR-1843a-5p
- mmu-miR-1903
- mmu-miR-1930-5p
- mmu-miR-1933-3p
- mmu-miR-194-5p
- mmu-miR-1967
- mmu-miR-19a-3p
- mmu-miR-19b-3p
- mmu-miR-207
- mmu-miR-223-3p
- mmu-miR-24-3p
- mmu-miR-26a-5p
- mmu-miR-290a-5p
- mmu-miR-292a-5p
- mmu-miR-297a-5p
- mmu-miR-297b-5p
- mmu-miR-297c-5p
- mmu-miR-298-5p
- mmu-miR-301b-3p
- mmu-miR-3065-5p
- mmu-miR-3067-5p
- mmu-miR-3069-5p
- mmu-miR-3074-2-3p
- mmu-miR-3078-5p
- mmu-miR-3082-5p
- mmu-miR-3089-5p
- mmu-miR-3100-5p
- mmu-miR-3102-3p
- mmu-miR-320-3p
- mmu-miR-324-3p
- mmu-miR-329-3p
- mmu-miR-339-5p
- mmu-miR-340-5p
- mmu-miR-34b-5p
- mmu-miR-34c-5p
- mmu-miR-362-3p
- mmu-miR-362-5p
- mmu-miR-363-5p
- mmu-miR-425-5p
- mmu-miR-434-3p
- mmu-miR-450b-3p
- mmu-miR-466d-5p
- mmu-miR-466h-5p
- mmu-miR-466i-3p
- mmu-miR-466i-5p
- mmu-miR-466j
- mmu-miR-466k
- mmu-miR-466l-5p
- mmu-miR-466m-5p
- mmu-miR-466n-5p
- mmu-miR-466q
- mmu-miR-494-3p
- mmu-miR-495-3p
- mmu-miR-5099
- mmu-miR-5134-5p
- mmu-miR-5135
- mmu-miR-541-5p
- mmu-miR-665-3p
- mmu-miR-669m-5p
- mmu-miR-692
- mmu-miR-709
- mmu-miR-741-3p
- mmu-miR-742-3p
- mmu-miR-758-3p
- mmu-miR-760-5p
- mmu-miR-7a-1-3p
- mmu-miR-7a-2-3p
- mmu-miR-7b-5p
- mmu-miR-804
- mmu-miR-873a-5p
- mmu-miR-878-3p
- mmu-miR-881-3p
- mmu-miR-9-5p
